Organism: Homo sapiens
Source: DisGeNET, all sources
Class: Disease or Syndrome

Score 0.3 or more (2):
COL7A1, MMP1

Score 0.1 to 0.3 (1):
- GRIP1 (glutamate receptor interacting protein 1)

Score below 0.1, mostly text-mined (12):
- STS (steroid sulfatase)
- BMP1 (bone morphogenetic protein 1)
- COL1A1 (collagen type I alpha 1 chain)
- EGFR (epidermal growth factor receptor)
- FN1 (fibronectin 1)
- IFNG (interferon gamma)
- IGFBP3 (insulin like growth factor binding protein 3)
- IL2 (interleukin 2)
- IL6 (interleukin 6)
- NHS (NHS actin remodeling regulator)
- TNF (tumor necrosis factor)
- ERBIN (erbb2 interacting protein)

Disease: Epidermolysis Bullosa Dystrophica
UMLS: C0079294
